Organism: Homo sapiens
Source: Harmonizome dataset GlyGen Glycosylated Proteins
Set type: glycan
Association: protein-ligand (chemical) associations curated from protein association studies
Measurement: association by literature curation

Genes (17):
FGA KNG1 LGMN FGB IGFBP6 SELENOP PCDHB11 GTPBP1 AMBP ITIH2 TTBK2 AHSG APOC3 PLG HPX ITIH4 JCHAIN

Gene set: G17015OC
Link: https://glygen.org/glycan/G17015OC
